Organism: Gallus gallus
Source: Gene Ontology annotations
Aspect: molecular function
Evidence codes: IBA biological aspect of ancestor; IEA electronic annotation

Genes annotated directly (1):
- SLC2A13 (solute carrier family 2 member 13): enables, IBA; IEA

GO term: myo-inositol:proton symporter activity
Enables the transfer of a solute or solutes from one side of a membrane to the other according to the reaction: myo-inositol(out) + H+(out) = myo-inositol(in) + H+(in).
Identifier: GO:0005366
Synonyms: myo-inositol:hydrogen symporter activity
Parent terms: is a myo-inositol transmembrane transporter activity; is a solute:proton symporter activity
